# Lhx2 (LIM homeobox protein 2) (part 1 of 3)

Organism: Mus musculus
Source: UniBind robust binding sites
Method: ChIP-seq peaks with a well-placed motif match, within 1000 bases of a transcription start site; from most of the collection's experiments

Genes with a site, most supported first (7295):
Tmem259, ENSMUSG00000095615, Lgals12, Arhgap1, Zfp408, Gm43445, Aunip, Ppm1k, Mir7-2, Ankrd10, Mir7238, Gm45592, Imp4, Vma22, Fzd5, Pou2f1, Gm26665, Dusp23, Mob3a, Izumo4, Gm34418, ENSMUSG00000043993, Id2, Rbm25, Calm1,
Kat6b, Tspan14, Hnrnpc, Mbnl2, Mcrs1, 1700120C14Rik, Riok3, ENSMUSG00000043488, Neat1, Hnrnpul2, Ttc9c, Tmem87b, Tmem167b, Alg14, Eif2b4, Snx17, ENSMUSG00000029089, Gm38102, Zfp524, Fiz1, Gm44973, Rps5, Zfp473, Vrk3, Zfand6,
2610206C17Rik, Uvrag, Gm45185, Cyld, Zfp317, Mrpl15, Snhg6, Lmbrd1, Myo1b, Hdac4, Phlpp1, Gm20753, Nucks1, Lemd1, Nme7, Blzf1, Mpc2, Dcaf6, Aldh9a1, Cox20, ENSMUSG00000086350, Gm21781, Cdk19, ENSMUSG00000038491, Mcm9,
Pip5k1c, Mterf2, Syn3, Rlig1, Osbpl8, Phlda1, Os9, Atp5f1b, ENSMUSG00000111947, Cs, Gm29585, Esyt1, Ehbp1, Ebf1, Gm37695, Sowaha, ENSMUSG00000054450, Gm12258, Alkbh5, Tmem220, Kcnab3, Polr2a, Nlgn2, Tmem256, Camta2,
Gosr1, Nsrp1, Mir423, Nlk, Rnft1, Rnf43, Kat7, Gm11520, Atp5mc1, Tmub2, C1ql1, 2410004I01Rik, Hexim1, Hexim2, Plekhm1, Rgs9, Tmem94, Jmjd6, Mettl23, Bahcc1, Gm31938, Ywhaq, Gm4419, Arl4a, Arl4aos,
Rad51b, Zfyve26, Ccdc177, Dpf3, Ptgr2, Sptlc2, Sel1l, Rcor1, Zfyve21, Xrcc3, Zfp386, Klf6, ENSMUSG00000082396, H2bc4, H2ac6, ENSMUSG00000104997, Ranbp9, Fam8a1, Grk6, Gm30709, Glt8d1, Spcs1, Mettl17, Eef1akmt1, 1700039M10Rik,
Amer2, Tsc22d1, Lifr, Dap, ENSMUSG00000116498, Gtpbp1, Shisal1, Tuba1b, Asic1, Larp4, Dazap2, ENSMUSG00000097093, Mpv17l, Pdxdc1, Yars2, ENSMUSG00000087605, ENSMUSG00000116793, Gramd1c, ENSMUSG00000116919, Eva1c, Scaf8, Gm5165, Pkd1, Gm50026, Hmga1,
Gm49774, Mdga1, Zfand3, Gm50019, Pbx2, Neu1, Dhx16, Polr1has, Polr1h, Cdc5l, B230354K17Rik, Ubr2, Hdgfl2, Khsrp, Mta3, Ppm1b, 1110020A21Rik, Ankhd1, Diaph1, Fgf1, Tcerg1, Zfp608, Gm4221, Tcf4, Ska1,
Gm41790, Ppp6r3, LOC132660285, Otub1, Zbtb3, Tmem138, Cyb561a3, Tle4, Slc1a1, Cstf2t, Prkg1, Sorbs1, Pi4k2a, Scd2, Kazald1, Ldb1, Acbd7, Cdnf, Msantd7, Hspa14, Prpf18, Acbd5, Sec16a, 0610009E02Rik, Brd3,
ENSMUSG00000075416, Nr6a1, Rbms1, Med19, Tmx2, Gm28635, Timm10, Knl1, Ehd4, Cenpb, ENSMUSG00000079001, 0610039K10Rik, Pfdn4, Gm16796, Pmepa1, Pmepa1os, Gmeb2, Mynn, Actl6a, Anxa5, 1810062G17Rik, Mir7009, Mbnl1, Serpini1, Pdcd10,
Gatad2b, Tdrkh, ENSMUSG00000097515, Gm42463, Gm12524, Dph5, A930005H10Rik, Gm43011, Egf, Pdp1, 1700123M08Rik, Slc26a7, Epha7, Cnr1, Ccdc107, Rmrp, Gm11266, Mllt3, Gm12631, Usp1, Rad54l, Tesk2, ENSMUSG00000095676, Phc2, Bsdc1,
ENSMUSG00000077323, Gm28872, Nipal3, Rcc2, Miip, Fv1, Fam185a, Nub1, Tada2b, Cfap184, Cpeb2, Qdpr, Epha5, Cenpc1, Shroom3, Fbrsl1, Gm42596, Pop5, Prkab1, Gm42917, AI480526, Gnb2, ENSMUSG00000090873, Tnrc18, Rasl11a,
Peg10, Pon2, Calu, Trim24, Mrps33, Snx10, Mad2l1, Rmnd5a, Polr1a, Ptcd3, Brpf1, Gm43935, Gm44124, Mlf2, Itfg2, Med21, Sae1, Fbxo46, Opa3, Sptbn4, Psmd8, Hspb6, Proser3, Mir9769, Rbm42,
Dpy19l3, Rras, Adamts17, Xrra1, Spcs2, Ppme1, C2cd3, Arap1, Clpb, Anapc15, Lmo1, Nucb2, 1700025J12Rik, 4933432K03Rik, Dctn5, Palb2, Tnrc6a, Pagr1a, Pagr1b, Edrf1, Tssc4, Evi5l, Irs2, Rnf170, Hook3,
Gm45692, Sorbs2, Clcn3, Zfp869, Chd9, Adat1, Mon1b, Atmin, Gse1, Cep295, Elof1, ENSMUSG00000111856, Dcps, Gm5122, Slc25a20, Cdc25a, Dhx30, Acvr2b, Ppp2r3d, Ddx3x, Rbmx, Snord61, Cenpi, Gm16041, Ncoa2,
Eloc, D030040B21Rik, Ccdc150, Cflar, Als2, Gm11587, ENSMUSG00000086836, Idh1, Mreg, Agfg1, ENSMUSG00000093782, 1700067G17Rik, Tsn, ENSMUSG00000085526, Cd55, Rbbp5, 6030442K20Rik, Plekha6, Gm38140, Cyb5r1, Xpr1, Cep350, ENSMUSG00000102833, Cryzl2, Gm38302,
Gm29500, ENSMUSG00000095752, Vangl2, Angel2, Ppp2r5a, ENSMUSG00000103776, ENSMUSG00000111447, ENSMUSG00000069713, Pde7b, ENSMUSG00000046463, Marcks, Sesn1, Scml4, Asf1a, Vsir, Ctnna3, Reep3, Ipmk, Rexo1, Hmg20b, Mfsd12, Gm47561, Ric8b, Dusp6, Nap1l1,
Gm32235, Arhgef25, R3hdm2, Myl6, Pym1, Ddx56, Ppia, Sertad2, Fam161a, Usp34, Mat2b, Zfp354b, Uqcrq, Mrpl22, Aldh3a2, Dnah9, Gm12296, Adprm, Sco1, Zzef1, Cyb5d2, Ssh2, Nf1, Zfp207, 5530401A14Rik,
Ypel2, Trim37, Gm11491, Ppm1e, ENSMUSG00000095969, Gm15893, Spag9, Ankrd40, Phb1, Zfp652, Zfp652os, Srcin1, ENSMUSG00000091478, Fzd2, Gosr2, C130046K22Rik, Mettl2, Ddx42, Ccdc47, 1810010H24Rik, Rptoros, 2900045O20Rik, Gm48619, Myt1l, Hbp1,
Ppp2r3c, Prorp, Rps29, ENSMUSG00000099021, ENSMUSG00000105788, ENSMUSG00000106279, Nemf, Syt16, Rdh11, Erh, Slc39a9, Gm48585, Ccnk, Setd3, Ppp2r5c, ENSMUSG00000105014, H3c10, ENSMUSG00000113440, ENSMUSG00000104750, H3c7, H2bc9, Hfe, Eef1e1, Gm47781, Cks2,
Msx2, 1700066J03Rik, Zfp595, Arrdc3, ENSMUSG00000089827, Gm55122, Homer1, Gm32351, Poc5, ENSMUSG00000114348, Gm47158, Mast4, Srek1, Mss51, Samd8, Kcnma1, Cdhr1, Gm49120, Otx2, Gm48950, Abhd4, Ift88, Kif13b, Hmbox1, Ints9,
Siah3, Elf1, Rad21, Mir1942, ENSMUSG00000084864, Pdxp, Mir3080, Poldip3, Rnu12, Phf21b, Abcd2, Olfr278-ps1, Nr4a1, Sp1, Prr13, Cbx5, Hnrnpa1, Ypel1, Kalrn, Cfap91, Zbtb20, Arl13b, Hspa13, Il10rb, Morc3,
ENSMUSG00000116927, Hlcs, Gm21926, ENSMUSG00000023809, BC002059, Gm6712, Lix1, ENSMUSG00000117575, Rnf5, H2-T22, Gm6034, Dnph1, Oard1, Kif6, ENSMUSG00000102212, Sh3gl1, Cdkl4, Pigf, Cript, ENSMUSG00000117361, Nrxn1, Epc1, Abhd3, 4930563E18Rik, Mir1901,
ENSMUSG00000097440, Cabyr, Nol4, Mapre2, Etf1, C330018D20Rik, ENSMUSG00000093026, Mir378a, Pcyox1l, Nedd4l, Ctif, Ctdp1, Nfatc1, ENSMUSG00000118200, Tshz1, Yif1a, Gm16538, Plaat3, Tut1, Osbp, 1110059E24Rik, Abhd17b, Spata6l, Ifit3b, Tnks2,
A330032B11Rik, Frat1, Slc25a28, BC037704, Add3, Tcf7l2, Emx2, Emx2os, Tmem250, Qsox2, F730016J06Rik, Ttf1, Setx, Rapgef1, Slc25a25, ENSMUSG00000085397, ENSMUSG00000089596, ENSMUSG00000084908, Ggta1, Dab2ip, Cytip, Tanc1, Phospho2, Cfap210, Kbtbd4,
Ndufs3, ENSMUSG00000086980, Emc7, Snrpb, ENSMUSG00000082849, Cox4i2, Serinc3, Pkig, Phactr3, Tpd52l2, Myt1, Pcmtd2, Zfhx4, Mccc1os, Elf2, Gm38034, Erich6, Shox2, Rsrc1, Schip1, Tmem144, Slc25a44, Lamtor2, Slc39a1, Ensa,
Vps45, H4c14, Gm38227, Gm43848, Gnai3, C230031I18Rik, Gm43088, Prkacb, Dnajb4, Negr1, ENSMUSG00000085084, Manea, Casp8ap2, Lingo2, Unc13b, Shb, Txn1, Slc31a2, Leprot, Sgip1, Btf3l4, Rnf11, Elavl4, Cap1, Thrap3,
Gm25323, Zmym6, Spocd1, Pef1, Wasf2, Vps13d, Srm, Eno1, Hes5, Gm20421, Pank4, Gm15734, Elapor2, Phtf2, Tmem60, Abcb8, Rheb, Prkag2, 2900005J15Rik, Insig1, Gm26608, Fam53a, ENSMUSG00000097271, Letm1, Gm42555,
Gm43426, Arap2, Rufy3, Cnot6l, Ptpn13, ENSMUSG00000094377, ENSMUSG00000096243, B230112J18Rik, Gm30657, Ift81, Kmt5a, Atp6v0a2, Gm43483, Mlxipl, Bcl7b, Pop7, 9130604C24Rik, ENSMUSG00000029720, Fbxo24, Lrch4, Mepce, Zcwpw1, Uncx, Lfng, Gm43703,
Bri3, Glcci1, Snd1, Impdh1, Akr1b1, Fmc1, Luc7l2, Osbpl3, Jazf1, Kdm3a, Isy1, Gm44207, ENSMUSG00000045095, Shq1, ENSMUSG00000107989, Cntn4, Dcp1b, Ing4, Gm44597, Iffo1, Gm29009, Tulp3, Gm26770, Apold1, Lmo3,
C2cd5, Kmt5c, Gm24537, Tomm40, Lncob1, Nectin2, Zfp93, Smg9, Cic, Hnrnpul1, Ttc9b, Dyrk1b, Gm26604, Zfp790, Capns1, Lin37, AI987944, Gm17102, Ap2a1, Pth2, ENSMUSG00000108950, Gas2, Selenos, Gm45081, Lrrk1,
Chd2, Hddc3, Ucp2, Inppl1, ENSMUSG00000109107, 4930431P19Rik, Wee1, Polr3e, Dctpp1, Sec23ip, Gm44672, Zranb1, Rassf7, Mcf2l, Fbxo25, Ckap2, Dusp4, Mtus1, Fam149a, Cfap96, Ing2, ENSMUSG00000074357, Spcs3, Gpm6a, Map1s,
Zfp617, Calr3, 1700030K09Rik, Tbc1d9, ENSMUSG00000074228, Gipc1, Ddx39a, ENSMUSG00000074215, Ier2, Trmt1, Gm45640, Gm36670, Gm30606, Cnot1, 4930513N10Rik, Pla2g15, Hsd17b2, 1700016A09Rik, Mir7687, Fbxo31, ENSMUSG00000098109, Mvd, Pard3, Nrp1, Mir1903,
Cwf19l2, Cep57, Gm47772, Gm31408, Gramd1b, Hspa8, Rnf26, Gm26737, Gm49380, H2ax, ENSMUSG00000105072, Gm48853, Ube4a, Mpzl2, Sik3, Gm31816, Cadm1, Rdx, Cul5, Hmg20a, Peak1, Gm34105, Dennd4a, Zfp609, Polr2m,
Atosa, 5730403I07Rik, Snx14, Dusp7, Rbm6, Ip6k2, Gm23034, Gm37714, ENSMUSG00000103785, Clasp2, Ints6l, Eola1, Ikbkg, Nono, Morf4l2, Gnl3l, Gpm6b, ENSMUSG00000095780, Rpl7, Paqr8, Rims1, Fam135a, Gm37580, Gm10222, Gm28439,
Gm28438, Gm37067, Mgat4a, Cnot11, Il18rap, AI597479, Tgfbrap1, Gm37196, Nabp1, Asnsd1, Gm28551, Asdurf, Hecw2, Pgap1, Ankrd44, Gm20257, Cdk15, Fam117b, Nbeal1, Abi2, ENSMUSG00000089546, Pard3b, Plekhm3, Acadl, Lancl1,
Ikzf2, ENSMUSG00000093956, Xrcc5, Cnppd1, Retreg2, Stk11ip, Mff, ENSMUSG00000097564, Pde6d, Cops7b, Atg16l1, Scarna6, Hjurp, Ube2f, Scly, Asb1, Sned1, Gin1, Ppip5k2, B230216N24Rik, ENSMUSG00000099669, Rnu4atac, ENSMUSG00000107722, Slc35f5, Lypd1,
Ubxn4, Dars1, Gm37954, Ppp1r15b, Tmem183a, Elf3, Timm17a, Tmem9, Camsap2, ENSMUSG00000102738, Gm4258, Glrx2, Gm15479, ENSMUSG00000080950, Rnasel, C230024C17Rik, Rgsl1, Teddm2, ENSMUSG00000087632, Rc3h1, Klhl20, Tnfsf18, Kifap3, Gm20743, 4930568G15Rik,
Hsd17b7, 3110045C21Rik, Dedd, Or10j7, Or10j3b, Or10j2, Fh1, Zbtb18, ENSMUSG00000103636, Wdr26, Enah, Degs1, Gm37272, Gm38155, Cenpf, Smyd2, Ints7, Dtl, Nek2, Syt14, Camk1g, Plxna2, Ppp1r14c, Ccdc170, Fbxo5,
Ipcef1, Zc3h12d, Gm48281, Fuca2, Hivep2, Gm37299, Gm47710, Nhsl1, Bclaf1, Mtfr2, Ahi1, Sgk1, LOC139637970, L3mbtl3, Arhgap18, Hey2, ENSMUSG00000111358, ENSMUSG00000065870, Snord3a, Ak9, Zbtb24, Prdm1, Ascc3, Nus1, Gm47737,
Lims1, Septin10, Sowahc, Lrrc20, Gm28447, Tysnd1, 1110002J07Rik, Gm26576, Gm31763, Egr2, Arid5b, 1700113B09Rik, C730027H18Rik, Mif, Icosl, Agpat3, Pdxk, Hacl2, Or1i2, Med16, ENSMUSG00000095023, Wdr18, Tcf3, Oaz1, Tdg,
Txnrd1, Gm38560, Rfx4, Abtb3, Ascl4, Lta4h, Gm16155, Cep83, Cep83os, Cradd, Gm36283, Csrp2, Zdhhc17, Rab21, ENSMUSG00000112301, Tmem19, Ptprr, ENSMUSG00000112796, Gm15961, Gm9111, Tspan31, A730063M14Rik, Ddit3, ENSMUSG00000092384, LOC139637967,
Mars1, Arhgap9, Snord59a, Stat2, Pan2, Rpl41, Rab5b, ENSMUSG00000107748, Limk2, Mtfp1, Ogdh, Purb, Fignl1, Plek, Cnrip1, Slc1a4, Aftph, Pus10, Pex13, ENSMUSG00000032985, Pnpt1, Rps27a, Clhc1, Sptbn1, Bod1,
Ttc1, Gm12158, Rack1, Gm25296, Cnot6, Hnrnph1, Rmnd5b, ENSMUSG00000049427, Acsl6, Fnip1, Hint1, Gemin5, Zfp39, ENSMUSG00000086063, ENSMUSG00000106175, Iba57, Mrpl55, 2610507I01Rik, Or2b11, Or2w25, Tom1l2, Drc3, Slc5a10, Zswim7, Ttc19,
Snord49b, Snord49a, 2410006H16Rik, Usp43, Ntn1, Snord118, Gm12306, Senp3, Tnfsf13os, Eif5a, Slc16a11, Slc16a13, Arrb2, Psmb6, Dhx33, Or1e26, Dph1, Tlcd2, Prpf8, Efcab5, Coro6, Pipox, Phf12, Fam222b, Nek8,
Tlcd1, Rpl23a, ENSMUSG00000065676, Aldoc, Rnf135, Lig3, Gm11423, AA465934, Dusp14, Aatf, Bcas3os2, Tbx2, 2610027K06Rik, Ints2, Med13, Or4d2, C030037D09Rik, Trim25, Mrpl27, Eme1, Slc35b1, Gm29477, ENSMUSG00000085578, 4833417C18Rik, Pnpo,
Scrn2, ENSMUSG00000093013, Med24, Top2a, Nkiras2, Stat3, Mir6928, Mlx, Rpl27, Nbr1, Brca1, Arl4d, Mpp3, Gjc1, Mir6931, Kansl1, Dcaf7, Map3k3, Snord104, Gm22711, ENSMUSG00000105884, Cep95, Ddx5, Smurf2, ENSMUSG00000099125,
Gna13, Prkar1a, Gprc5c, Rab37, Otop3, H3f3b, Wbp2, Fbf1, Sec14l1, Endov, ENSMUSG00000088670, Slc25a10, ENSMUSG00000086929, Alyref, Anapc11, Ccdc57, Kif3c, Asxl2, 1110002L01Rik, ENSMUSG00000111889, Gm48076, Pum2, Sdc1, ENSMUSG00000096940, Wdr35,
Ttc32, Gm34637, Mycn, Lpin1, Odc1, Gm22748, Gm49326, Kidins220, ENSMUSG00000113774, Rps7, C630031E19Rik, Cbll1, Gm29541, Sypl1, ENSMUSG00000092931, Polr1f, Hdac9, Gm19441, Lrrn3, Pnpla8, ENSMUSG00000112795, G2e3, ENSMUSG00000064663, ENSMUSG00000064489, Akap6,
Mipol1, Gm47454, Klhdc1, Sos2, Nin, Pygl, Daam1, Pcnx4, Gm11042, ENSMUSG00000113031, ENSMUSG00000113974, Sgpp1, Tmem229b, Gm30025, Med6, Eif2b2, Tmed10, Gm47819, Lrrc74a, Cipc, Slirp, ENSMUSG00000079036, ENSMUSG00000086689, Efcab11, Tdp1,
Psmc1, Nrde2, Gm10432, Slc24a4, Chga, Ubr7, Gm20604, Gon7, Gm28051, Gsc, ENSMUSG00000114826, Gm19554, Gm19605, Gm38123, Ahnak2, Cdca7l, Akr1e1, ENSMUSG00000094772, Idi1, Gm48574, Heatr1, Tbce, Elmo1, Nkapl, H4c12,
H2bc15, H4c17, Gm11292, H2bc11, H2ac11, H3c8, H2ac8, ENSMUSG00000104771, H2bc8, H2bc7, H2ac7, ENSMUSG00000105924, H3c4, H4c3, Ripor2, Sox4, D930007J09Rik, Fam217a, Gm48707, Gm47732, Snrnp48, Gm47039, Hivep1, Edn1, Jarid2,
Kif13a, 4931429P17Rik, Secisbp2, Mxd3, Fam193b, Gm25148, Hnrnpk, Rmi1, Zfp58, Rhobtb3, Arsk, Skic3, Polr3g, Cetn3, ENSMUSG00000097793, Ssbp2, Plp2rt, Fcho2, Tnpo1, Gm47057, Gm807, Cwc27, Srek1ip1, Plk2, Gm6416,
Zbtb35, ENSMUSG00000089785, Ptprg, Slc4a7, Vcl, ENSMUSG00000114288, Dennd6a, Hesx1, Il17rd, Nt5dc2, Nisch, Ankrd28, Txndc16, Gm49125, Gm49303, Gm49307, Tmem260, Otx2os1, Parp2, Rpph1, Rnase11, Rnase4, Ang, Traj42, Traj41,
Dad1, Or6e1, Mmp14, Lrp10, ENSMUSG00000115767, Ngdn, ENSMUSG00000115778, Gmpr2, Nedd8, Btf3-ps18, Fam124a, Ints6, Wdfy2, Mir8098, Fdft1, Gata4, Mtmr9, Fbxo16, Kctd9, Adamdec1, Egr3, Gm49288, Gm49131, Esd, Lcp1,
ENSMUSG00000089733, Cpb2, Gm9275, Gm22984, Gm49237, Obi1, Clybl, Ggact, 4930594M22Rik, Gm10250, Gm16311, Capsl, Tars1, Sub1, Marchf6, Tspyl5, Osr2, Gm34150, Ywhaz, Angpt1, ENSMUSG00000097805, Ebag9, ENSMUSG00000115339, Eif3h, Sqle,
Cyrib, Ago2, Scrt1, Gm35933, Rbfox2, Ift27, Gm49694, Tmprss6, Pla2g6, Gm31369, Tef, ENSMUSG00000064631, Gm49472, Zbed4, Ncaph2, Lmf2, Gm17546, Slc38a2, Gm38144, Ccnt1, ENSMUSG00000091050, ENSMUSG00000100084, Pou6f1, Gm49492, 1110013H19Rik,
Slc4a8, AU021063, Espl1, Gm49479, Pfdn5, ENSMUSG00000052414, Atf7, Zfp385a, Crebbp, Alg1, Pmm2, Tmem186, Nubp1, Rmi2, Ube2v2, Mzt2, Mapk1, B3gnt5, Klhl24, Alg3, Eef1akmt4, Eef1ece2, St6gal1, Bcl6, Gm37419,
A230028O05Rik, Mb21d2, 9030404E10Rik, Lrrc15, ENSMUSG00000116570, Dlg1, Rubcn, 1600019K03Rik, Gsk3b, ENSMUSG00000093912, Cep97, 4930500H12Rik, Gm49658, Gm10791, Gm32865, Usp16, A930006K02Rik, Gm49626, Gm49625, Itsn1, Cryzl1, Rcan1, Cbr3, Gm49797, Arid1b,
Tmem242, ENSMUSG00000116691, Gm37402, Dll1, 4933401D09Rik, Rgmb, Ppp2r1a, Gm49761, Zfp53, Gm50433, Zfp946, 6330415G19Rik, Bicdl2, Hcfc1r1, Thoc6, Gm50071, Tbc1d24, Pgp, Clcn7, Gng13, Mslnl, Antkmt, Neurl1b, ENSMUSG00000118107, Dusp1,
Snrpc, Fkbp5, Srpk1, Gm23887, Gm36199, Gm26885, Pim1, Ccdc167, ENSMUSG00000117434, Gm50016, Umodl1, Gm50249, ENSMUSG00000118295, Zfp952, Zfp763, Gm50333, Abhd16a, Atp6v1g2, Nfkbil1, Ddx39b, Gm22589, Mdc1, Ppp1r10, Mir1894, H2-T10,
ENSMUSG00000092277, Trim26, ENSMUSG00000106106, ENSMUSG00000118642, Rcan2, Hsp90ab1, Slc29a1, F630040K05Rik, Mrps18a, Abcc10, n-R5s28, Nfya, Mpnd, Sema6b, Dpp9, Mir7b, A230051N06Rik, Micos13, Ndufa11, Vmac, Trip10, Ralbp1, ENSMUSG00000117335, 1700016K05Rik, Epb41l3,
2410021H03Rik, Lpin2, Clip4, Ypel5, Birc6, Ltbp1, Gm37555, Gm49985, Galm, Srsf7, Ttc39d, C230072F16Rik, Pkdcc, Gm54542, Calm2, Epcam, Crem, Arhgap12, Rock1, Gm29200, Osbpl1a, ENSMUSG00000117536, Zfp521, Kctd1, Garem1,
ENSMUSG00000114088, Galnt1, Slc39a6, Elp2, Syt4, Ercc3, Cdc23, Fam53c, Hspa9, Cxxc5, ENSMUSG00000118358, Sra1, Pcdhgc3, Rnf14, Gm23205, ENSMUSG00000099488, Arhgap26, Gm15334, Yipf5, Kctd16, ENSMUSG00000117674, Lars1, Trim36, ENSMUSG00000103616, Fem1c,
Sema6a, Gm5095, Gm33732, Gramd2b, ENSMUSG00000118153, Tcof1, Camk2a, Csnk1a1, Bvht, Gm50118, Lman1, ENSMUSG00000095972, Mppe1, Dym, Slc14a2, Sall3, Gm27239, Mbp, Rttn, Mir6359, Tmx3, Ndufs8, ENSMUSG00000117718, Rbm14, Gm21992,
Mus81, ENSMUSG00000117966, Malat1, Gm37376, Syvn1, Cdca5, Zfpl1, Ehd1, Gm14963, Plcb3, Macrod1, ENSMUSG00000110298, B3gat3, Eml3, Rom1, Zfp91, Lpxn, Gm44505, Rfk, Zng1, Smarca2, A930007I19Rik, Mlana, Uhrf2, Pcgf5,
Ppp1r3c, Gm50112, Tm9sf3, Frat2, Mms19, Ubtd1, Avpi1, Gm50337, Hif1an, Lbx1, Cuedc2, Borcs7, Taf5, Neurl1a, 1700001K23Rik, Smc3, Gm50402, Ccdc186, Gm50285, ENSMUSG00000117871, Meig1, Gm13185, Frmd4a, Mcm10, Celf2,
Pfkfb3, Rsu1, Gm13270, Vim, Cacnb2, Skida1, Mllt10, Pdss1, ENSMUSG00000069136, Sapcd2, ENSMUSG00000082357, Gpsm1, Snora43, Snora17, Surf6, Rexo4, Dbhos, Cstad, Usp20, Fnbp1, Gm37169, Ak1, Garnl3, C230014O12Rik, Pdcl,
Gm27197, Zeb2, Zeb2os, ENSMUSG00000098367, ENSMUSG00000099117, Gm13479, Epc2, Gm13490, Rif1, Gm13572, Tank, Sp5, Gm26558, Slc25a12, ENSMUSG00000084791, Zfp385b, Slc39a13, Creb3l1, A930018P22Rik, Qser1, Pax6, Kif18a, Lgr4, D330050G23Rik, Chp1,
Exd1, Tyro3, Tmem87a, Ganc, Ppip5k1, Ckmt1, Mfap1b, Trpm7, Kcnip3, Ttl, ENSMUSG00000087151, Polr1b, Adissp, Ap5s1, Lamr1-ps1, Pak5, Snap25, Tasp1, Dstn, Naa20, 3300002I08Rik, Nsfl1c, Tmem74bos, Tm9sf4, Samhd1,
Gm826, Chd6, Gm14254, Tox2, Ube2c, ENSMUSG00000086453, Spata25, Ctsa, Neurl2, Trp53rka, Adnp, Vapb, Slco4a1, Eef1a2, Tpd52, Gm16337, Tbl1xr1, Gm43672, Rpl22l1, ENSMUSG00000103827, Sox2ot, Gm42693, Ccna2, Bbs7, Larp1b,
D3Ertd751e, Sclt1, Pcdh10, 2610316D01Rik, Nhlrc3, Proser1, Dclk1, Gm42608, Mab21l1, ENSMUSG00000105226, Slc33a1, 4931440P22Rik, Mir8120, Mfsd1, Ift80, Smc4, Rapgef2, ENSMUSG00000093226, Mnd1, Glt28d2, Gm37240, ENSMUSG00000106508, Lrba, Gm37855, Mrpl24,
Glmp, Ubqln4, Npr1, Them4, Pogz, Tnfaip8l2, Prune1, Mindy1, Tars2, Rprd2, Anp32e, Sf3b4, ENSMUSG00000097204, H2ac19, ENSMUSG00000106587, ENSMUSG00000064796, Terc, Pias3, Acp6, Gm12488, Bcas2, Magi3, Rbm15, Gstm1, Celsr2,
Clcc1, Gm42928, Gm42929, Dnttip2, Gm43005, Ank2, Neurog2, Mcub, Ostc, Sgms2, Cxxc4, ENSMUSG00000105545, Gm43614, Gm25627, Spata1, Gng5, Fubp1, Zzz3, St6galnac5, Fam110b, ENSMUSG00000085558, Triqk, Pip4p2, Tmem64, Coq3,
Klhl32, Ube2j1, 4933421O10Rik, Galt, Vcp, Pigo, Hint2, Or13c7b, Ncbp1, Tstd2, ENSMUSG00000082242, Coro2a, Tgfbr1, Nr4a3, Rnf20, Fkbp15, Rgs3, Gm25653, Elavl2, ENSMUSG00000052767, ENSMUSG00000085710, Pde4b, Yipf1, Scp2, Orc1,
Prpf38a, Txndc12, Osbpl9, Cdkn2c, Kdm4a, Gm12868, Ppt1, 2610028E06Rik, Sfpq, Nhsl3, Txlna, Srsf4, Snora44, ENSMUSG00000064949, Snora16a, Snhg12, ENSMUSG00000105911, ENSMUSG00000087911, Gpr3, Gpatch3, Pigv, Arid1a, Rhd, Rsrp1, Pnrc2,
Luzp1, Ddost, Camk2n1, Gm13031, Epha2, Gm13062, Dhrs3, Nppa, Mtor, Gm15969, Dffa, Ctnnbip1, ENSMUSG00000084807, Cyp51, Gm42834, Rsbn1l, Orc5, 6030443J06Rik, Srpk2, Rnf32, Slc5a6, Lrpap1, Afap1, Msx1, 4930405L22Rik,
Kcnip4, Gm43686, 8030423F21Rik, Sel1l3, Gm42480, Gm43837, Klf3, ENSMUSG00000097640, ENSMUSG00000106205, Gm43289, Bend4, ENSMUSG00000097840, ENSMUSG00000106832, Kdr, Rest, Gm16579, Gm43055, Sult1d1, 1700063O14Rik, Nup54, Gm22915, Septin11, Gm43173, Lin54, ENSMUSG00000088742,
Cops4, ENSMUSG00000087786, Gm43273, ENSMUSG00000106586, 1700016H13Rik, Gm26872, Gm43423, Btbd8, Glmn, Rpap2, Gm43592, Fgfrl1, Gm15792, Pus1, Srsf9, Bicdl1, BC051077, Gm9754, Gm43051, Trafd1, Gm42020, Naa25, P2rx4, Anapc5, ENSMUSG00000087336,
Denr, Mrps17, Chchd2l2, Kctd7, Gm42996, Mettl27, Polr2j, Ift22, ENSMUSG00000106476, Mospd3, ENSMUSG00000105408, Agfg2, Cops6, Mad1l1, Ttyh3, Gna12, Ccz1, Ubl3, ENSMUSG00000087647, Gm42791, 5930430L01Rik, Uspl1, Mm2pr, ENSMUSG00000107317, ENSMUSG00000097321,
Gm42642, Nxph1, Gpr85, Lrrc4, Tmem209, Ssmem1, ENSMUSG00000086542, Gm14532, Chchd3, Tcaf2, Rny3, Rny1, Igf2bp3, Gm44109, Hibadh, Creb5, Plekha8, Fkbp14, ENSMUSG00000096087, Nt5c3, Vmn1r4, Gm43894, Gadd45a, E230016M11Rik, Serbp1,
Rpia, Eif2ak3, Immt, Gm44771, St3gal5, Usp39, Mrpl53, ENSMUSG00000087578, Wbp1, Gm44287, Mob1a, Gm42600, Add2, A430078I02Rik, Gm44292, Kbtbd12, Kbtbd8, ENSMUSG00000085413, Tmf1, Frmd4b, Foxp1, Pdzrn3, Gm44125, Tada3, Arpc4,
Creld1, Mbd4, Ift122, Washc2, 9530062K07Rik, Hnrnpf, Gm43863, Erc1, Bcl2l13, Phc1, Aicda, Lpcat3, Grcc10, Rnu7, Lrrc23, Chd4, ENSMUSG00000030337, Gm24175, Gm44259, Scnn1a, 2310001H17Rik, Klra17, Ybx3, Dusp16, Crebl2,
Gpr19, Cdkn1b, Gm31108, Etnk1, ENSMUSG00000085414, Tm7sf3, Ergic2, 4732416N19Rik, Tfpt, Prpf31, Cnot3, ENSMUSG00000085039, Isoc2b, Isoc2a, Nat14, Epn1, Zfp444, Zbtb45, Bicra, Napa, Exoc3l2, Trappc6a, Bloc1s3, Zfp108, Bckdha,
Exosc5, Shkbp1, Blvrb, Hnrnpl, Fam98c, ENSMUSG00000099098, Zfp568, Gm26920, Zfp566, Zfp146, Gm5113, Nphs1, Cox6b1, Chst8, Gm45094, Ankrd27, Rgs9bp, Plekhf1, Zfp975, Med25, Nucb1, Grwd1, ENSMUSG00000110020, Sergef, Ldha,
Tsg101, Gm2788, Gm45282, Gm29296, Trpm1, Nsmce3, Gm23233, Ttc23, Synm, Gm45102, Gm37620, A730056A06Rik, Gm44738, Akap13, Abhd2, ENSMUSG00000108387, Polg, ENSMUSG00000108599, ENSMUSG00000108616, Gm45169, Vps33b, Man2a2, A530021J07Rik, Stard5, Gm16638,
Fam181b, ENSMUSG00000054061, Thap12, ENSMUSG00000086477, Gdpd5, Or2at4, Neu3, Rnf169, Mrpl48, P2ry6, Trim68, Cnga4, Apbb1, Trim3, Akip1, Tmem9b, Gm45819, Psma1, 4732496C06Rik, Syt17, Coq7, Gde1, Plk1, ENSMUSG00000086942, Gm44985,
Nfatc2ip, Atxn2l, Eif3c, Gm25579, Sez6l2, Kif22, Mylpf, Tbc1d10b, Prr14, Fbrs, Rnf40, Cfap119, Fbxl19, Tial1, Hmx3, ENSMUSG00000109898, ENSMUSG00000110078, Ebf3, Gm45507, Sirt3, Psmd13, Lrrc56, Gatd1, Rplp2, Chid1,
Igf2, Igf2os, Fgf15, Map2k7, Gm49320, ENSMUSG00000092092, Gm45074, Gm44626, Naxd, Ing1, Tex29, Gm15875, Rasa3, Cdc16, Mcph1, Gm22551, 2610005L07Rik, Plat, Ap3m2, ENSMUSG00000054822, Zfp703, Erlin2, Eri1, Lonrf1, Fgf20,
Mir7666, Cenpu, Wwc2, Gm45263, Sap30, Hmgb2, Gm45360, ENSMUSG00000109930, Msmo1, Psd3, Ints10, Zfp866, Gm20422, Gatad2a, Tmem161a, Armc6, Sugp2, Kxd1, Lsm4, Babam1, Ushbp1, Dda1, Gtpbp3, Mvb12a, Pgls,
Tpm4, Gm45903, Slc10a7, Lsm6, Rnf150, Elmod2, Clgn, Adgrl1, Dcaf15, Yju2b, Prdx2, Tnpo2, Or7c19, Gm27207, Zfp423, Gm35963, Gm6658, ENSMUSG00000110274, Crnde, Bbs2, Psme3ip1, Rspry1, Gm45767, Cfap20, E2f4,
Zdhhc1, Dus2, Ddx28, Nfatc3, Sntb2, Psmd7, Dhodh, Gm45888, Ddx19a, Zfp1, Tmem170, Mphosph6, ENSMUSG00000074065, Meak7, A330074K22Rik, Gm26971, Irf8, ENSMUSG00000097812, Banp, Gm27011, Vps9d1, Zfp276, Taf5l, Tsnax, Gm26759,
Gm45746, Zfp1006, Birc2, Chordc1, Gm23008, Slc44a2, Gm39302, Tmed1, Smarca4, Ldlr, ENSMUSG00000097155, Gm48801, Snx19, ENSMUSG00000111109, Aplp2, Chek1, Stt3a, Robo3, Msantd2, Siae, Spa17, Scn3b, ENSMUSG00000111726, Arhgef12, Dpagt1,
Cenatac, Bcl9l, Gm48314, Atp5mg, ENSMUSG00000111082, Pafah1b2, Chrna5, Commd4, Clk3, Neo1, Bbs4, Tle3, Gm34424, Glce, Mir5133, Fem1b, Rpl4, Zwilch, Tipin, ENSMUSG00000095892, Clpx, Pif1, Trip4, Pclaf, Csnk1g1,
Ciao2a, Gm37879, Lysmd2, Gm34005, C920006O11Rik, Hmgn3, Gm29054, Gm2109, Syncrip, Cep70, Gm38327, Stag1, Atp2c1, Poc1a, Hyal2, Gm9917, Rbm5, Klhdc8b, Ccdc71, Pfkfb4, Gm38004, Ccdc51, Tma7, Cspg5, Ccdc12,
Gadl1, Gm48038, Eomes, Ctdspl, Gm2415, Gm16295, Acaa1a, Slc25a38, Mobp, ENSMUSG00000110730, Sacm1l, H2al1n, Uba1, Rpl39, Upf3b, Utp14a, F8a, Rpl10, Ogt, Jpx, ENSMUSG00000099189, 5530601H04Rik, ENSMUSG00000081081, Hmgn5, Diaph2,
Morc4, Vcf2, Huwe1, Tspyl2, Pdha1, Cdkl5, ENSMUSG00000086008, Gm18956, Tcea1, Rb1cc1, ENSMUSG00000090031, ENSMUSG00000088916, Sgk3, ENSMUSG00000102356, Slco5a1, Terf1, Gm28095, Tfap2d, Tfap2b, Efhc1, ENSMUSG00000102766, Ogfrl1, Sdhaf4, ENSMUSG00000102495, Phf3,
Ptp4a1, Gm23453, Zfp451, Dst, Bend6, Ptpn18, Fam168b, Plekhb2, Neurl3, Kansl3, Cnnm3, Ankrd39, Fam178b, Actr1b, Gm18828, ENSMUSG00000086064, Tsga10, Lipt1, Txndc9, Eif5b, ENSMUSG00000085391, Mir6349, Slc9a2, Slc67a2, ENSMUSG00000103106,
Mrps9, ENSMUSG00000099576, Uxs1, Tpp2, Wdr75, Slc39a10, Gm8357, 9330175M20Rik, Stat1, Gm28178, Nemp2, Hibch, Akap19, Osgepl1, Sf3b1, Coq10b, ENSMUSG00000103030, Mars2, Satb2, ENSMUSG00000087022, ENSMUSG00000104310, ENSMUSG00000101129, Sgo2a, Orc2, Gm15834,
Ndufb3, Hycc2, Casp8, Stradb, Trak2, Gm29017, Gm973, Cyp20a1, Raph1, Gm11588, Ino80d, Ino80dos, ENSMUSG00000077884, Eef1b2, Ndufs1, Zdbf2, ENSMUSG00000092705, Klf7, Gm28981, Creb1, Mettl21a, Gm28982, Ccnyl1, Pikfyve, Map2
